Gene set: BL6425 (CCNH)
Species: Homo sapiens
Database: Harmonizome dataset NURSA Protein Complexes
Set type: protein complex
Association: protein-protein complex associations by identification of protein in complex recovered using IP-MS
Measurement: protein complex by immuno-precipitation followed by mass spectrometry

Genes (244):
ACAP1, ACTB, ACTC1, ACTG1, ACTG2, ACTL6A, ACTN3, ACTN4, ADNP, AHNAK, ANLN, ANXA2, API5, APLP2, ARFGAP2, ARHGEF2, BRIP1, C4B, CBX8, CCAR1, CCAR2, CCT2, CCT3, CCT4, CCT5,
CCT6A, CCT7, CCT8, CDH19, CHD4, CHD8, CKAP5, CLASP1, CLASP2, CLIC1, CNOT1, CPSF6, CSTF3, DCD, DDB1, DDIT4, DDX17, DDX19A, DDX39A, DDX3Y, DDX46, DDX5, DDX52, DIAPH3, DIDO1,
DLAT, DMAP1, DNM1L, DNM2, DSG1, DSP, DYNC1H1, DYNLL2, EEF1A1, EEF1A2, EIF4A1, EIF4A2, EIF4A3, EIF4G1, ENO1, EZR, FAM161A, FASN, FHIP2A, FIP1L1, FKBP15, FUS, GAPDH, GAPVD1, GATAD2B,
GCN1, GOLGA1, GORAB, GPI, GTF2I, GTF3C3, GTF3C4, GTF3C5, HCFC1, HDAC1, HDAC2, HDLBP, HELLS, HLTF, HNRNPF, HNRNPH1, HNRNPK, HNRNPLL, HNRNPM, HNRNPU, HOOK2, HSP90AA1, HSP90AB1, HSP90B1, HSPA1B,
HSPA1L, HSPA2, HSPA5, HSPA6, HSPA8, HSPA9, HSPB1, HSPD1, IPO5, IQGAP1, KCTD7, KDM1A, KIF23, KIF2C, KIFC1, KPNB1, LAS1L, LDHA, LMNA, MAD1L1, MAGED2, MATR3, MED23, MKI67, MLH1,
MOB1A, MORC3, MSH6, MTA2, MVP, MYH9, NACC1, NDRG1, NFATC2IP, NOLC1, NONO, NPM1, NUMA1, NUP155, PARP1, PATL1, PBRM1, PCBP1, PCBP2, PCBP3, PCMTD1, PDCD10, PDXDC1, PER1, PFKP,
PGK1, PKM, PLIN3, POLR1A, POLR1B, PPIA, PRDX6, PRKDC, PRPF4, PRPF8, PSMB2, PSME3, PTBP1, PUF60, RAB11FIP3, RACGAP1, RAD50, RAN, RANBP2, RANGAP1, RAVER1, RBBP4, RBBP5, RBBP7, RBM12B,
RBM39, RCOR1, RCOR2, RFC1, RFC2, RFC4, RFC5, RGL1, RGPD3, RIF1, RPA1, RPRD2, RPS27A, RRM2, RUVBL1, RUVBL2, RXRB, SCAF8, SEPTIN2, SEPTIN9, SMARCA4, SMARCC2, SMC1A, SMC3, SMC4,
SNRNP200, SNRPN, SNX2, SP1, SRGAP1, SRGAP2, STRADB, SUPT3H, SYMPK, TAF15, TAGLN3, TARDBP, TBL1XR1, TKT, TOP2A, TOP2B, TPI1, TPR, TPX2, TRIM28, TRIP13, TTN, TUBA1B, TUBA1C, TUBA3E,
TUBB, TUBB2A, TUBB3, TUBB4B, TUBB6, TUBB7P, U2AF2, UBA1, UHRF2, VIM, WDR5, WIZ, WRNIP1, XPO1, XRCC6, YWHAB, YWHAE, ZMYM2, ZNF148
